# thyroid-stimulating hormone secretion (GO:0070460)

Organism: Mus musculus
Source: miEAA, GO Annotations indirect mature

microRNAs (18):
mmu-miR-466o-3p, mmu-miR-466b-3p, mmu-miR-297b-3p, mmu-miR-466c-3p, mmu-miR-466p-3p, mmu-miR-466e-3p, mmu-miR-466a-3p, mmu-miR-466f-3p, mmu-miR-466i-3p, mmu-miR-466d-3p, mmu-miR-466m-3p, mmu-miR-1b-5p, mmu-miR-362-3p, mmu-miR-297a-5p, mmu-miR-467g, mmu-miR-329-3p, mmu-miR-17-5p, mmu-miR-30e-5p
